Organism: Mus musculus
Source: Enrichr library Allen Brain Atlas
Set type: genes expressed above or below the brain average in a brain structure
Resource: http://www.brain-map.org/

Up-regulated or higher (301):
Abca1, Acoxl, Acyp2, Adamts14, Adamtsl5, Agmat, Agpat3, Akap14, Alppl2, Anln, Anxa2, Ap1g2, Ap3s2, Apoa2, APOBEC3B, Apoh, Aqp9, Armcx6, Asf1b, Atp5pf, Atp8b1, Bbx, Bcl2l13, Bfsp2, Blmh,
Bpifb1, Bud23, C11ORF52, C19ORF81, C3ORF30, C9orf72, Carhsp1, Casp14, Cast, Ccr3, Cd200r1, Cdca7, Cdcp2, Cdv3, Cdx4, Cgnl1, Chpf, Cidea, Cisd2, Clpb, Col14a1, Cripto, Crygn, Crygs, Cyb5d1,
Dach2, Dbh, Dbx1, Ddx51, Det1, Dipk1a, Dlgap5, Dmp1, Dnai7, Dnmt3l, Dppa4, Dtx3l, Echs1, Eef1akmt2, Eif5a2, Elmo1, Emilin2, Enpp6, Entpd3, Eral1, Erich1, Esyt1, Evpl, Exoc2, Fbxl18,
Fes, Fhdc1, Fkbp11, Flt4, Fstl1, G6pc2, Gabrp, Galk1, Gcgr, Gdap2, Gem, Gfpt2, Gfra4, Gfus, Gga3, Gjb1, Glra4, Gnmt, Golt1a, Gpr157, Gpr180, Gpsm1, Gpsm3, Grap, Grhpr,
Gsdmd, Gsdme, Gulp1, Gsr, Gxylt1, Hao1, Hexd, Hibch, Hmg20b, Hpn, Hsd17b2, Hspb2, Iars2, Icam4, Ift122, Il13ra2, Ino80d, Insl6, Itgb5, Itpkb, Itpr3, Itpripl1, Kash5, Kat2b, Katnip,
Kcng4, Kcnh6, Kcnj1, Kcnj14, Kcnq4, Kcnrg, Kctd15, Kctd21, Kdm2b, Kif12, Klf1, Klhl24, Klk7, Krt16, Krt25, Ldhc, Lipm, Lrba, Lrrc14b, Lrrc27, Lrrc49, Lrrc61, Lrrc69, Ly6g6d, Lyzl4,
Macrod1, Mak16, Mbtd1, Med31, Mnx1, Mocs3, Mogs, Mrap2, Mrm3, Mrpl12, Mrpl47, Mrps18c, Ms4a5, Pip, Mtrr, Mutyh, Nbas, Ndufab1, Nek5, Neurog1, Nfkbib, Nif3l1, Nipbl, Nr1h3, Nrg4,
Or4b1, Or51i1, Orai1, P2rx6, P2ry2, Paqr4, Pcolce2, Pde12, Pex14, Pfn3, Pgghg, Pglyrp2, Pgm3, Phip, Phospho1, Plg, Plin5, Plxna3, Rpa2, Polr3g, Pomt1, Ppl, Pram1, Prelid3b, Prmt3,
Prr5l, Prrt4, Pstk, Pmp22, Tns1, Rab8a, Rassf10, Rassf6, Rdh14, Reg3a, Rel, Retsat, Rinl, Rnaseh2a, Rnaseh2c, Rnd3, Rnf128, Rprd2, Rraga, Rtn2, S100a14, S100a16, S100b, Scamp1, Sdr39u1,
Serpine1, Sftpc, Sgca, Spp1, Sgpp2, Shisal2b, Siah3, Slc18a3, Slc29a2, Slc35f2, Slc45a3, Slc4a9, Slc6a2, Slc7a10, Slc7a2, Snrnp35, Snx20, Spaca3, Spdya, St6galnac1, Stat2, Stk24, Stk31, Stk32a, Styxl1,
Surf2, Sv2c, Syt15, Tas1r1, Tbc1d2, Tcf15, Tcirg1, Tff3, Tgm1, Thrsp, Tigd3, Tmcc2, Tmem150b, Tmem207, Tmem213, Tmem43, Tmem62, Tmem80, Tmem86b, Tmem87a, Tmigd1, Tmprss12, Tnfsf14, Tnni3, Topbp1,
TPD52L3, Trim36, Trim72, Tsen2, Tsfm, Ttbk2, Ttc23l, Ttc9c, Tubb4a, Ublcp1, Ufd1, Ufsp2, Upf2, Usp25, Vac14, Washc3, Wdr41, Wdr5b, Wee2, Xk, Yars2, Zcrb1, Zfand2a, Zfp30, ZNF420,
ZNF449

Down-regulated or lower (300):
Aass, Abhd15, Acmsd, Acss1, Adamts20, Adamtsl1, Adh4, Adsl, Agap2, Ahctf1, Ajap1, Alas2, Alg3, Amn1, Ankra2, Ankrd34a, Ap1s3, Aqp2, Arglu1, Arhgap42, Arid5a, Arl13a, Arl4a, Armc10, Astn1,
Atf5, Atf7, Bmp2, Bpifa3, Bpifb3, Btg2, C17ORF104, C1ORF189, C1ORF95, C1QTNF9B, C2ORF49, C4ORF47, C8ORF76, C9ORF117, Ca11, Cacna1g, Calb1, Camk2a, Ccdc63, Ccnd2, Cdk5, Cdk5r1, Cebpa, Cnot8, Cntnap3,
Col25a1, Col4a1, Col9a3, Coq4, Cpne7, Cpsf6, Cpsf7, Crhr2, Crtc3, Cstf3, Ctdspl, Cxadr, Cxcl14, Cxcr1, Cybb, Cyld, Cyp17a1, Cyp1a1, Dagla, Dcaf12l2, DEFB116, Dipk1c, Dlk2, Dnai3, Dntt,
Dpy19l3, Drd1, Dtx3, Dusp6, E2f2, E2f5, Efna2, Egr3, En2, Ephx3, Epor, Erbin, Ercc6l, Fam110d, Fancl, Fbxl3, Fer1l5, Fjx1, Fmn1, Foxj2, Fras1, Frmpd2, Fsd2, Fshr, Fzd3,
Gabrb1, Gabrg3, Garnl3, Gbx1, Gins2, Glce, Gldc, Gnb4, Gpa33, Gpr19, Gpr20, Gpr33, Gpr35, Gprin1, Grem2, Gria1, Grik5, Grtp1, H2ac15, Hmgb4, Hoxa6, Hpcal4, Hps1, Hspa1l, Ifi204,
Igfbp1, Irf5, Itga1, Itga11, Iyd, Kat2a, Kcnf1, Kcng3, Kcnj2, Kcnk7, Kdm6a, KIAA2022, KIF4A, Kl, Klf4, Kmo, Krt84, Krtcap3, L3mbtl3, Lama4, Lamp3, Lax1, Ldha, Lep, Lims2,
Lmtk3, LOC100652824, LOC102288414, Lrrc38, Man1c1, Mapk4, Marchf4, Marveld1, Meis3, Mertk, Mfge8, Mixl1, Mpzl1, MRGPRX4, Msx1, Myo1h, Myod1, Nat8b-ps, Ncoa5, Nedd8, Nfkbil1, Nfya, Nlgn3, Nos3, Npas2,
Npy, Nr2f2, Nr3c1, Nsmce4a, Numbl, Odad4, Opn3, Opn4, Or10a2, Or10j5, OR1I1, Or1j1, Or2b11, Or4k2, OR5J2, Or6a2, Osgep, Osmr, Osr2, P2ry6, Pcdha10, Pcdha11, Pcdha6, Pcdhga10, Pcdhga11,
Pcdhga12, Pcdhga4, Pcdhga8, PCDHGB3, Pcdhgb6, Pcdhgc3, Pcsk4, Pde7b, Pdlim5, Pdx1, Pdzrn4, Pheta2, Pkhd1l1, Plk5, Polq, Pou5f2, Ppic, Ppp1r16a, Prelid2, Prex2, Prg2, Prkg2, Prrg3, Psd2, Psmd8,
Psme1, Ptcra, Ptx4, Pum2, Rasal3, Rbm39, Rbm44, Rcn1, Reln, Rfx6, Rgn, Rhbg, Rhcg, Rnf215, Rs1, Rtn4rl1, Runx3, Safb, Samd5, Sar1a, Sbf2, Sec61a1, Selenon, Sergef, Serp2,
Sap130, Sgip1, Sh2d7, Shisa2, Sipa1l1, Slamf1, Slc10a1, Slc12a1, Slc12a4, Slc16a5, Slc1a3, Slc37a1, Slc39a1, Slc46a2, Slmap, Smagp, Smpd3, Smtnl2, Snrnp40, Snx33, Sp4, Spata25, St14, Syt16, Tac1,
Tdo2, Terb1, Ticam1, Tmem114, Tmem47, Tnrc6c, Traip, Trem1, Trpm1, Trpc7, TTC30A, Tulp3, Twist2, Uchl5, Unc5d, Unk, Wt1, Zbtb37, Zc3h6, Zfp488, Zfp551, Zfp57, Zfp667, Zmym3, ZNF7

Gene list: lateral part of r3B
